Organism: Homo sapiens
Source: Harmonizome dataset HMDB Metabolites of Enzymes
Set type: metabolite
Association: protein-metabolite associations by manual literature curation
Measurement: association by literature curation

Genes (12):
NME5, NME6, RRM2B, DTYMK, NME4, UCK2, NME1, UCKL1, NME7, UCK1, NME3, NME2

Gene set: dUDP
A pyrimidine 2'-deoxyribonucleoside 5'-diphosphate that has formula C9H14N2O11P2. (Chemical Entities of Biological Interest Ontology, CHEBI_28850)
Link: http://www.hmdb.ca/metabolites/HMDB01000
